Organism: Homo sapiens
Source: ChEA3 tissue library, ovary
Content: genes co-expressed with the factor in samples of this tissue

Co-expressed genes (300):
TMEM179, PRELID3BP6, RPL21P40, CTD-2522B17.8, VN1R83P, OR6F1, IQCB2P, RP11-209A2.1, VHLL, RP11-113K21.3, RP11-1060J15.5, RPL21P18, CARS1P1, PSMC1P13, HMGB3P12, WBP11P1, RP11-41L14.1, OR1P1, MTHFD2P4, RP5-1065J22.4, SLC22A16, RP11-950K24.2, REXO1L4P, RP11-423F24.3, FGFR3P1,
DIRC1, SLC22A11, ITIH6, RP11-433P17.1, AC073135.4, RPL21P123, NOL8P1, OR2BH1P, CEP295NL, RPS15AP11, AC006028.11, BTF3L4P1, TPT1P4, RP11-90P5.1, OR1X5P, SALL4P7, KRT18P33, AC068657.2, TARDBPP1, IDI2, RP11-71H17.1, OR6S1, HNRNPA1P22, CH17-8C20.5, YBX1P8,
KLK3, MTCO2P23, MTND1P14, CTD-2008P7.6, CICP22, RP11-458I7.1, RP11-651J20.1, OR7E161P, RPL7L1P9, B3GALNT1P1, RPL23AP2, GARIN3, YWHAEP5, CIMIP7, DUXAP7, EBAG9, ARMC7, USP32P3, KDM1B, RP11-524L6.4, RP11-329J18.4, LHFPL1, METTL8P1, RP11-713H12.2, RP11-466G12.3,
RP5-966M1.4, MAGEE1, RPS7P8, HNRNPA1P3, FCRLB, RP11-486A14.1, ADAM20P2, ASIC3, MTND4P23, CLPS, RP11-444J21.2, PELI3, PSMD12P1, DNAJB7, RP11-402P6.15, CCDC27, GRM1, RP11-3D23.1, BHLHE22, FREM3, USP6, LILRP1, RP11-33O4.2, ZNF322P1, SPATA31F1,
BIN2P1, RP11-460N20.7, RP11-680E19.1, SLC6A6P1, RP13-198D9.4, FKBP1B, ANXA4, RPL23AP66, RP11-574M7.1, AC005077.8, SNX18P1Y, RPS7P9, ITGB3, ZNF57, NPM1P33, OACYLP, AC069542.1, GAPDHP2, ANKHD1-EIF4EBP3, FANCC, RP11-434H6.2, KRT18P41, CICP4, RP11-1223D19.2, PRR13P3,
SNX18P2, CUL1P1, TMEM200C, MEI4, CTD-3222D19.2, KLHL11, RELA, AC019097.7, RP11-451G4.2, KLHDC7A, SLC38A7, RP11-244E17.1, CH17-431G21.1, MAGEA5P, SLC7A7, RP3-347M6.1, BOD1L2, SPIC, RP11-813N20.2, UXS1, NUS1P2, FTH1P3, HAP1, MYO18A, GRIK2,
KRT223P, MTHFD1L, CAP1P2, ZNF134, HMGB1P23, LEFTY2, MTND4P19, RP11-356M20.1, TRIM74, RP11-294O2.1, CTD-2060C23.1, MPHOSPH10, SFTPB, ST13P13, CATSPER2, CROT, LRRC37B, ZNF584, KCNJ16, PADI1, AC007325.2, MICE, BRICD5, FAM221B, RP11-813P10.2,
RP11-136I13.1, C8orf44-SGK3, PRODH, CYP4F12, NANOGP5, SCART1, PRELID1P3, SDCBP2, POU5F1P3, FOXE1, CTBP2P7, GSTA8P, NDUFS5, H1-12P, PDCL3P5, CRYM, CCNHP1, SPP1, SRGAP2D, RP11-203P23.2, LTO1P1, RP11-497K15.1, IGHV1OR15-2, ARIH2P1, GGACT,
CCM2L, RP11-375N15.1, RP11-436M15.1, AMIGO2, TRNP1, IL27RA, CELA3A, SLC16A12, GNAI1, RP11-315D16.2, ST13P4, RP11-597A11.4, MTND4P6, RPL38P4, RCC2P1, DPPA2, ZCCHC18, NEURL1, CLDN2, KRT24, GAL3ST1, WDR45, FXYD6-FXYD2, ZBED10P, RBPMS,
GABRR1, DYNC2I1, HOXB8, RP11-277B15.1, NEMF, GUCY2EP, FXYD2, RWDD4P1, NUDT18, RP11-420K10.1, CDH16, FN3KRP, SLCO4A1, KB-1562D12.3, SGK2, RP11-54C4.2, GPRC5C, CLK3, MAP3K12, CARD10, ABCC3, HAS3, CYP27C1, SLC15A4, RP11-449L13.2,
ZGLP1, IQCH, SYTL2, AKR1C1, CTD-2138O14.1, SULT1C2P2, SYT14, RP13-824C8.2, BMP2KL, SVBP, NCKAP5, IGFN1, RIMKLB, SLC2A3P1, DELEC1, DRC11, UGDH, PPP1R3G, BAIAP2L2, C12orf75, RP11-445O16.2, TACO1, KCNAB1, SULT1C2, SYNE4,
RP11-112J1.1, NPM1P29, KLHDC4, MAP6, ZNF280B, GALNT7, DIS3L, RP3-406A7.5, SEMA4B, OR10T1P, GULP1, ENO2, GDA, ADCY6, KIF12, PITPNA, PPP1R3B, CTD-2542C24.2, RAG2, TBX15, EPS15, RP5-1028K7.3, NRP1, MSTN, SLC36A1

Transcription factor: HNF1B (HNF1 homeobox B)
